MG(18:3(9Z,12Z,15Z)/0:0/0:0)
Homo sapiens, Harmonizome dataset HMDB Metabolites of Enzymes

Link: http://www.hmdb.ca/metabolites/HMDB11570
Set type: metabolite
Association: protein-metabolite associations by manual literature curation
Measurement: association by literature curation

Genes (8):
ACP6 AGK ENPP6 LIPE MGLL MOGAT1 MOGAT2 MOGAT3
